# short femur

Organism: Mus musculus
Source: Mouse Genome Informatics, Mammalian Phenotype annotations of single-gene genotypes

reduced length of the long bone of the thigh

Genes whose perturbation gives this phenotype (131):
- Acan (aggrecan): Acan<cmd>/Acan<cmd> PMID:632744; Acan<m1Btlr>/Acan<+> PMID:33905568; Acan<m2Btlr>/Acan<m2Btlr> PMID:33905568; 1 more
- Aktip (AKT interacting protein): Aktip<tm1a(EUCOMM)Hmgu>/Aktip<tm1a(EUCOMM)Hmgu> PMID:29635765
- Ank (progressive ankylosis): Ank<tm1.1Ejr>/Ank<tm1.1Ejr> PMID:19257826
- Arid4a (AT-rich interaction domain 4A): Arid4a<m1Btlr>/Arid4a<m1Btlr> PMID:33905568; Arid4a<em1Btlr>/Arid4a<em1Btlr> PMID:33905568
- Arsb (arylsulfatase B): Arsb<m1Btlr>/Arsb<m1Btlr> PMID:33905568; Arsb<m1Btlr>/Arsb<m2Btlr> PMID:33905568
- Asap1 (ArfGAP with SH3 domain, ankyrin repeat and PH domain1): Asap1<Gt(RRS873)Byg>/Asap1<Gt(RRS873)Byg> PMID:31246957
- B3gat3 (beta-1,3-glucuronyltransferase 3): B3gat3<m1Btlr>/B3gat3<m1Btlr> PMID:33905568; B3gat3<m2Btlr>/B3gat3<m2Btlr> PMID:33905568
- Bgn (biglycan): Bgn<tm1Mfy>/Y PMID:9731537
- Bmp5 (bone morphogenetic protein 5): Bmp5<se>/Bmp5<se> PMID:5692092; Bmp5<se>/Bmp5<+> PMID:5692092; Bmp5<se-Ca>/Bmp5<se-Ca> PMID:5692092; 1 more
- Bpnt2 (3'(2'), 5'-bisphosphate nucleotidase 2): Bpnt2<tm1.2Aros>/Bpnt2<tm1.2Aros> PMID:30865697
- Cbs (cystathionine beta-synthase): Cbs<tm1Unc>/Cbs<tm1Unc> PMID:15622513
- cby (chubby): cby/cby PMID:3571949
- Cdk10 (cyclin dependent kinase 10): Cdk10<tm1.2Kald>/Cdk10<tm1.2Kald> PMID:28886341
- Cemip (cell migration inducing protein, hyaluronan binding): Cemip<tm1.1Okda>/Cemip<tm1.1Okda> PMID:28284715
- Chpf (chondroitin polymerizing factor): Chpf<tm1.2Hwat>/Chpf<tm1.2Hwat> PMID:22952769
- Chst11 (carbohydrate sulfotransferase 11): Chst11<m1Btlr>/Chst11<m1Btlr> PMID:33905568
- Chsy1 (chondroitin sulfate synthase 1): Chsy1<m1Btlr>/Chsy1<m1Btlr> PMID:33905568; Chsy1<em1Btlr>/Chsy1<em1Btlr> PMID:33905568
- Chsy3 (chondroitin sulfate synthase 3): Chsy3<m1Btlr>/Chsy3<m1Btlr> PMID:33905568; Chsy3<em1Btlr>/Chsy3<em1Btlr> PMID:33905568
- Cilk1 (ciliogenesis associated kinase 1): Cilk1<tm1.1Zfu>/Cilk1<tm1.1Zfu> PMID:29098359
- Clec11a (C-type lectin domain family 11, member a): Clec11a<em1Sjm>/Clec11a<em1Sjm> PMID:27976999
- Clec2d (C-type lectin domain family 2, member d): Clec2d<tm1.1Mgil>/Clec2d<tm1.1Mgil> PMID:18782774
- Clstn3 (calsyntenin 3): Clstn3<tm1b(EUCOMM)Hmgu>/Clstn3<tm1b(EUCOMM)Hmgu> PMID:32382066
- Col10a1 (collagen, type X, alpha 1): Col10a1<tm1.1Rpbh>/Col10a1<tm1.1Rpbh> PMID:19834559; Col10a1<tm1.1Rpbh>/Col10a1<+> PMID:19834559
- Col12a1 (collagen, type XII, alpha 1): Col12a1<tm1Debi>/Col12a1<tm1Debi> PMID:21670218
- Col1a1 (collagen, type I, alpha 1): Col1a1<Aga2>/Col1a1<+> PMID:18248096; Col1a1<M1Jrt>/Col1a1<+> PMID:26277094
- Col2a1 (collagen, type II, alpha 1): Col2a1<Rgsc856>/Col2a1<+> PMID:21538020; Col2a1<Lpk>/Col2a1<+> PMID:22028304; Col2a1<tm1Dshh>/Col2a1<tm1Dshh> PMID:24475193; 3 more
- Comp (cartilage oligomeric matrix protein): Comp<tm2.1Mbri>/Comp<tm2.1Mbri> PMID:22006726
- Csgalnact1 (chondroitin sulfate N-acetylgalactosaminyltransferase 1): Csgalnact1<tm1.1Migar>/Csgalnact1<tm1.1Migar> PMID:20812917
- Dh (dominant hemimelia): Dh/Dh; Dh/Dh<+>
- Dmp1 (dentin matrix protein 1): Dmp1<tm1.1Mis>/Dmp1<tm1.1Mis> PMID:18257058; Dmp1<tm1Mis>/Dmp1<tm1Mis> PMID:18257058
- Drd2 (dopamine receptor D2): Drd2<tm1Low>/Drd2<tm1Low> PMID:11897683
- Duox2 (dual oxidase 2): Duox2<m1Btlr>/Duox2<m1Btlr> PMID:33905568; Duox2<em1Btlr>/Duox2<em1Btlr> PMID:33905568
- Dym (dymeclin): Dym<Gt(GTR1.3)1Rul>/Dym<Gt(GTR1.3)1Rul> PMID:18852472
- Egr2 (early growth response 2): Egr2<tm1Pch>/Egr2<tm1Pch> PMID:8565822
- Epyc (epiphycan): Epyc<tm1Mhok>/Epyc<tm1Mhok> PMID:19932218
- Esr1 (estrogen receptor 1 (alpha)): Esr1<tm1Ksk>/Esr1<tm1Ksk> PMID:10558910; Esr1<tm1Ksk>/Esr1<tm1Ksk> PMID:14753739; Esr1<tm1.1Lja>/Esr1<+> PMID:16234973; 1 more
- Evc (EvC ciliary complex subunit 1): Evc<tm1Jago>/Evc<tm1Jago> PMID:17660199
- Evc2 (EvC ciliary complex subunit 2): Evc2<tm1.1Vlrp>/Evc2<tm1.1Vlrp> PMID:23026747; Evc2<tm1.1Mis>/Evc2<tm1.1Mis> PMID:26219237
- Fam20b (FAM20B, glycosaminoglycan xylosylkinase): Fam20b<m1Btlr>/Fam20b<m1Btlr> PMID:33905568
- Fgf23 (fibroblast growth factor 23): Fgf23<tm1Tyam>/Fgf23<tm1Tyam> PMID:14966565; Fgf23<tm1Sliu>/Fgf23<tm1Sliu> PMID:16449303
- Fgf9 (fibroblast growth factor 9): Fgf9<Eks>/Fgf9<Eks> PMID:12140681
- Fgfr3 (fibroblast growth factor receptor 3): Fgfr3<tm1Cxd>/Fgfr3<tm1Cxd> PMID:9887329; Fgfr3<tm4.1Cxd>/Fgfr3<+> PMID:10861287; Fgfr3<tm3.1Cxd>/Fgfr3<tm3.1Cxd> PMID:10587515; 6 more
- Gdf5 (growth differentiation factor 5): Gdf5<brp>/Gdf5<brp> PMID:908358; Gdf5<bp>/Gdf5<bp>; Gdf5<bp-H>/Gdf5<bp-H> PMID:5949834
- Ggt1 (gamma-glutamyltransferase 1): Ggt1<dwg>/Ggt1<dwg> PMID:19760322
- Ghr (growth hormone receptor): Ghr<tm1Jjk>/Ghr<tm1Jjk> PMID:10631109
- Ghrhr (growth hormone releasing hormone receptor): Ghrhr<lit>/Ghrhr<lit> PMID:15388648; Ghrhr<lit>/Ghrhr<lit>
- Gli2 (GLI-Kruppel family member GLI2): Gli2<tm1Alj>/Gli2<tm1Alj> PMID:9006072
- Gli3 (GLI-Kruppel family member GLI3): Gli3<Xt>/Gli3<Xt> PMID:6049666
- Gnas (GNAS complex locus): Gnas<tm2Jop>/Gnas<+> PMID:22215617
- Gpc6 (glypican 6): Gpc6<tm1Lex>/Gpc6<tm1Lex> PMID:28696225
- Gper1 (G protein-coupled estrogen receptor 1): Gper1<tm1.1Lmlf>/Gper1<tm1.1Lmlf> PMID:18845638
- Gy (gyro deletion region): Gy/Y PMID:15029877; Gy/Gy<+> PMID:3460077
- Hells (helicase, lymphoid specific): Hells<tm1Rarc>/Hells<tm1Rarc> PMID:15105378
- Hoxc10 (homeobox C10): Hoxc10<tm1Emca>/Hoxc10<tm1Emca> PMID:19623272
- Hspg2 (perlecan (heparan sulfate proteoglycan 2)): Hspg2<tm1Rdgr>/Hspg2<tm1Rdgr> PMID:17213231
- hydro: hydro/? PMID:24227694
- Ibsp (integrin binding sialoprotein): Ibsp<tm1Jeau>/Ibsp<tm1Jeau> PMID:18458111
- Idua (iduronidase, alpha-L): Idua<tm1.1Kmke>/Idua<tm1.1Kmke> PMID:19751987
- Ifitm5 (interferon induced transmembrane protein 5): Ifitm5<tm1Pmof>/Ifitm5<tm1Pmof> PMID:28880886
- Ift172 (intraflagellar transport 172): Ift172<avc1>/Ift172<avc1> PMID:21653639
- Igfals (insulin-like growth factor binding protein, acid labile subunit): Igfals<tm1Yrb>/Igfals<tm1Yrb> PMID:12235108
- Il10 (interleukin 10): Il10<tm1Cgn>/Il10<tm1Cgn> PMID:15362035
- Il6st (interleukin 6 signal transducer): Il6st<tm1Ard>/Il6st<tm1Ard> PMID:14755335
- Inpp4b (inositol polyphosphate-4-phosphatase, type II): Inpp4b<tm1.1Jva>/Inpp4b<tm1.1Jva> PMID:21982707
- Inpp5d (inositol polyphosphate-5-phosphatase D): Inpp5d<tm1Rkh>/Inpp5d<tm1Rkh> PMID:12161749
- Irs1 (insulin receptor substrate 1): Irs1<tm1Tka>/Irs1<tm1Tka> PMID:10749573; Irs1<Sml>/Irs1<Sml> PMID:20032200; Irs1<Sml>/Irs1<+> PMID:20032200
- Itga10 (integrin, alpha 10): Itga10<tm1Ref>/Itga10<tm1Ref> PMID:15713743
- Jdp2 (Jun dimerization protein 2): Jdp2<tm1Aki>/Jdp2<tm1Aki> PMID:23200825
- Kl (klotho): Kl<kl>/Kl<kl> PMID:12446599; Kl<ecalc1>/Kl<ecalc1> PMID:25860694; Kl<ecalc2>/Kl<ecalc2> PMID:25860694; 1 more
- Kpna6 (karyopherin subunit alpha 6): Kpna6<em1Btlr>/Kpna6<em1Btlr> PMID:33905568
- Lep (leptin): Lep<ob>/Lep<ob> PMID:16039170
- Lepr (leptin receptor): Lepr<db-Pas>/Lepr<db-Pas> PMID:3882910; Lepr<db>/Lepr<db> PMID:20068132; Lepr<tm4Mgmj>/Lepr<tm4Mgmj> PMID:20068132
- Lrrk1 (leucine-rich repeat kinase 1): Lrrk1<tm1.1Smo>/Lrrk1<tm1.1Smo> PMID:23526378; Lrrk1<m1Btlr>/Lrrk1<m1Btlr> PMID:33905568; Lrrk1<M2Btlr>/Lrrk1<+> PMID:33905568
- Mc3r (melanocortin 3 receptor): Mc3r<tm1Lvp>/Mc3r<tm1Lvp> PMID:10973258
- Mir140 (microRNA 140): Mir140<tm1.1Tkob>/Mir140<tm1.1Tkob> PMID:21576357
- Mmp13 (matrix metallopeptidase 13): Mmp13<tm1Smk>/Mmp13<tm1Smk> PMID:15563592
- Mmp9 (matrix metallopeptidase 9): Mmp9<tm1Tvu>/Mmp9<tm1Tvu> PMID:9590175
- Mstn (myostatin): Mstn<tm1Sjl>/Mstn<tm1Sjl> PMID:12704695
- Msx2 (msh homeobox 2): Msx2<tm1Rilm>/Msx2<tm1Rilm> PMID:10742104
- Nabp2 (nucleic acid binding protein 2): Nabp2<tm1.2Kkha>/Nabp2<tm1.2Kkha> PMID:23408915
- Nos3 (nitric oxide synthase 3, endothelial cell): Nos3<tm1Plh>/Nos3<tm1Plh> PMID:11141498
- Notch2 (notch 2): Notch2<tm1.1Ecan>/Notch2<+> PMID:26627824; Notch2<tm2.2Ecan>/Notch2<+> PMID:28592489; Notch2<tm1.1Hhtg>/Notch2<+> PMID:28856714
- Npffr2 (neuropeptide FF receptor 2): Npffr2<tm1.1Hhzg>/Npffr2<tm1.1Hhzg> PMID:30413707
- Npr2 (natriuretic peptide receptor 2): Npr2<cn>/Npr2<cn> PMID:5713631; Npr2<cn-2J>/Npr2<cn-2J>; Npr2<pwe>/Npr2<pwe> PMID:23065701
- Ostm1 (osteopetrosis associated transmembrane protein 1): Ostm1<om>/Ostm1<om> PMID:23160729
- P3h1 (prolyl 3-hydroxylase 1): P3h1<tm1Dgen>/P3h1<tm1Dgen> PMID:20363744
- Pappa2 (pappalysin 2): Pappa2<tm1.1Jkcs>/Pappa2<tm1.1Jkcs> PMID:23457539
- Pbx4 (pre B cell leukemia homeobox 4): Pbx4<em2Hncs>/Pbx4<em2Hncs> PMID:38230761
- Pbxip1 (pre B cell leukemia transcription factor interacting protein 1): Pbxip1<em1Smoc>/Pbxip1<em1Smoc> PMID:30659184
- Phex (phosphate regulating endopeptidase homolog, X-linked): Phex<Hyp-2J>/Y PMID:15029877; Phex<Hyp-Duk>/Y PMID:15029877; Phex<Hyp>/Y PMID:18172553; 7 more
- Phospho1 (phosphatase, orphan 1): Phospho1<m1Jlm>/Phospho1<m1Jlm> PMID:20684022
- Pign (phosphatidylinositol glycan anchor biosynthesis, class N): Pign<m1Nisw>/Pign<m1Nisw> PMID:23213481
- Pip4k2b (phosphatidylinositol-5-phosphate 4-kinase, type II, beta): Pip4k2b<Gt(Betageo)1Lca>/Pip4k2b<Gt(Betageo)1Lca> PMID:15143198
- Pitx1 (paired-like homeodomain transcription factor 1): Pitx1<tm1Jdr>/Pitx1<tm1Jdr> PMID:10101115; Pitx1<tm1Jdr>/Pitx1<tm1Jdr> PMID:12441290
- Postn (periostin, osteoblast specific factor): Postn<tm1Sjc>/Postn<tm1Sjc> PMID:16314533
- Ppib (peptidylprolyl isomerase B): Ppib<Gt(RST139)Byg>/Ppib<Gt(RST139)Byg> PMID:24968150
- Prkg2 (protein kinase, cGMP-dependent, type II): Prkg2<tm1Pfe>/Prkg2<tm1Pfe> PMID:8953039
- Pthlh (parathyroid hormone-like peptide): Pthlh<tm1Fbe>/Pthlh<tm1Fbe> PMID:14751559
- Ptpn11 (protein tyrosine phosphatase, non-receptor type 11): Ptpn11<tm4.2Bgn>/Ptpn11<+> PMID:21339643
- Ptpn2 (protein tyrosine phosphatase, non-receptor type 2): Ptpn2<tm1Mtr>/Ptpn2<tm1Mtr> PMID:22590589
- Rgsc216: Rgsc216/Rgsc216<+>
- Rgsc5: Rgsc5/Rgsc5<+>
- Ror2 (receptor tyrosine kinase-like orphan receptor 2): Ror2<tm1Gdy>/Ror2<tm1Gdy> PMID:10700181
- Rpl38 (ribosomal protein L38): Rpl38<Ts>/Rpl38<+>
- Rpl5 (ribosomal protein L5): Rpl5<Skax23-Jus>/Rpl5<+> PMID:34464976
- Runx3 (runt related transcription factor 3): Runx3<tm3.1Yg>/Runx3<tm3.1Yg> PMID:25605327; Runx3<tm1Yg>/Runx3<tm1Yg> PMID:25605327
- Scube2 (signal peptide, CUB domain, EGF-like 2): Scube2<tm1.1Rbya>/Scube2<tm1.1Rbya> PMID:25639508
- Scube3 (signal peptide, CUB domain, EGF-like 3): Scube3<m1Mhda>/Scube3<m1Mhda> PMID:27815347
- Sh3pxd2b (SH3 and PX domains 2B): Sh3pxd2b<tm1.1Arte>/Sh3pxd2b<tm1.1Arte> PMID:27711054
- Slc10a7 (solute carrier family 10 (sodium/bile acid cotransporter family), member 7): Slc10a7<tm1a(EUCOMM)Hmgu>/Slc10a7<tm1a(EUCOMM)Hmgu> PMID:30082715
- Slc13a1 (solute carrier family 13 (sodium/sulfate symporters), member 1): Slc13a1<tm1Mark>/Slc13a1<tm1Mark> PMID:14578452
- Slc39a14 (solute carrier family 39 (zinc transporter), member 14): Slc39a14<tm1Thir>/Slc39a14<tm1Thir> PMID:21445361
- Smpd3 (sphingomyelin phosphodiesterase 3, neutral): Smpd3<fro>/Smpd3<fro> PMID:8456819
- stm (stumpy): stm/stm PMID:641946
- Tbx15 (T-box 15): Tbx15<tm1Akis>/Tbx15<tm1Akis> PMID:15652702
- Tbx4 (T-box 4): Tbx4<tm1.1Kng>/Tbx4<tm1.1Kng> PMID:18579682; Tbx4<tm1.1Kng>/Tbx4<+> PMID:18579682
- tch (tich): tch/tch PMID:2040451
- Tent5a (terminal nucleotidyltransferase 5A): Tent5a<m1Mhda>/Tent5a<m1Mhda> PMID:26803617
- Tg (thyroglobulin): Tg<m3Btlr>/Tg<m3Btlr>
- Thra (thyroid hormone receptor alpha): Thra<em1Ffla>/Thra<+> PMID:29205102; Thra<em2Ffla>/Thra<+> PMID:29205102
- Thrb (thyroid hormone receptor beta): Thrb<tm1.1Syc>/Thrb<tm1.1Syc> PMID:11069286; Thrb<tm1.1Syc>/Thrb<+> PMID:11069286
- Tmem263 (transmembrane protein 263): Tmem263<em1Gww>/Tmem263<em1Gww> PMID:38241182
- Tmem53 (transmembrane protein 53): Tmem53<em1Ikeg>/Tmem53<em1Ikeg> PMID:33824347
- Traf6 (TNF receptor-associated factor 6): Traf6<tm1Mak>/Traf6<tm1Mak> PMID:10215628
- Twsg1 (twisted gastrulation BMP signaling modulator 1): Twsg1<tm1Ecan>/Twsg1<tm1Ecan> PMID:16934545
- Uxs1 (UDP-glucuronate decarboxylase 1): Uxs1<m1Btlr>/Uxs1<m1Btlr> PMID:14775691
- Vdr (vitamin D (1,25-dihydroxyvitamin D3) receptor): Vdr<tm1Mbd>/Vdr<tm1Mbd> PMID:9275211; Vdr<tm1Tyam>/Vdr<tm1Tyam> PMID:15998839
- Vkorc1 (vitamin K epoxide reductase complex, subunit 1): Vkorc1<tm1.1Jobg>/Vkorc1<tm1.1Jobg> PMID:19492146
- Wdr4 (WD repeat domain 4): Wdr4<em1Bcgen>/Wdr4<em1Bcgen> PMID:39255038
- Xylt1 (xylosyltransferase 1): Xylt1<m1Btlr>/Xylt1<m1Btlr> PMID:33905568; Xylt1<m2Btlr>/Xylt1<m2Btlr> PMID:33905568
- Zfhx4 (zinc finger homeodomain 4): Zfhx4<tm1.1Rnis>/Zfhx4<tm1.1Rnis> PMID:34732852

Identifier: MP:0003109
Synonyms: decreased femur length
Parent terms: is a decreased length of long bones; is a decreased femur size
